# vagus preganglion

Organism: Mus musculus
Source: Alliance of Genome Resources curated wild-type expression
Aspect: anatomical structure

Genes expressed here (21):
- Tubb3 (tubulin, beta 3 class III): (TS15, immunohistochemistry) PMID:8906497; (TS15, immunohistochemistry) PMID:9539123
- Cdh6 (cadherin 6): (TS15, RNA in situ) PMID:16508307
- Nefm (neurofilament, medium polypeptide): (TS15, immunohistochemistry) PMID:9539123; (TS15, immunohistochemistry) PMID:16508307
- Amer3 (APC membrane recruitment 3): (TS15, RNA in situ) PMID:20503382
- Sox10 (SRY (sex determining region Y)-box 10): (TS15, RNA in situ) PMID:11532923; (TS15, RNA in situ) PMID:17238154; 1 more
- Trp53inp2 (transformation related protein 53 inducible nuclear protein 2): (TS15, RNA in situ) PMID:17238154
- Gadd45g (growth arrest and DNA-damage-inducible 45 gamma): (TS15, RNA in situ) PMID:21843656
- Dbh (dopamine beta hydroxylase): (TS15, RNA in situ) PMID:9539123
- Celsr3 (cadherin, EGF LAG seven-pass G-type receptor 3): (TS15, RNA in situ) PMID:11677057
- Stmn2 (stathmin-like 2): (TS15, RNA in situ) PMID:9539123
- Neurod4 (neurogenic differentiation 4): (TS15, RNA in situ) PMID:9539123
- Dll3 (delta like canonical Notch ligand 3): (TS15, RNA in situ) PMID:9272948
- Nhlh1 (nescient helix loop helix 1): (TS15, RNA in situ) PMID:9539123
- Neurog1 (neurogenin 1): (TS15, RNA in situ) PMID:9539123
- Phox2b (paired-like homeobox 2b): (TS15, immunohistochemistry) PMID:9539123; (TS15, RNA in situ) PMID:16508307
- Gadd45a (growth arrest and DNA-damage-inducible 45 alpha): (TS15, RNA in situ) PMID:21843656
- P2rx3 (purinergic receptor P2X, ligand-gated ion channel, 3): (TS15, immunohistochemistry) PMID:12351197
- Eya2 (EYA transcriptional coactivator and phosphatase 2): (TS15, knock-in reporter) PMID:33715274; (TS15, RNA in situ) PMID:9006082
- Ret (ret proto-oncogene): (TS15, RNA in situ) PMID:9539123
- Neurog2 (neurogenin 2): (TS15, RNA in situ) PMID:16508307; (TS15, RNA in situ) PMID:16452098
- Neurod1 (neurogenic differentiation 1): (TS15, RNA in situ) PMID:9539123

Identifier: EMAPA:16664
Parent terms: is a cranial preganglion
